Organism: Homo sapiens
Source: Gene Ontology annotations
Aspect: biological process
Evidence codes: TAS traceable author statement

Genes annotated directly (1):
- EDN2 (endothelin 2): involved in, TAS PMID:1652300

GO term: positive regulation of the force of heart contraction by chemical signal
Any process which increases the force of heart muscle contraction mediated by chemical signaling, hormonal, autocrine or paracrine.
Identifier: GO:0003099
Synonyms: positive regulation of the force of heart muscle contraction by chemical signal
Parent terms: is a regulation of the force of heart contraction by chemical signal; is a positive regulation of heart contraction
